Organism: Mus musculus
Source: TFLink, small-scale evidence

Targets (4):
- Pax3 (paired box 3): inferred by curator [TRRUST]; PMID 29087512, 15039437
- Nkx3-2 (NK3 homeobox 2): inferred by curator [TRRUST]; PMID 29087512, 15024065
- Uncx (UNC homeobox): inferred by curator [TRRUST]; PMID 29087512, 19520072
- Tbx18 (T-box18): inferred by curator [TRRUST]; PMID 29087512, 19520072

Transcription factor: Meox1 (mesenchyme homeobox 1)
